Organism: Homo sapiens
Source: Harmonizome dataset Pathway Commons Protein-Protein Interactions
Set type: interacting protein
Association: protein-protein associations from low-throughput or high-throughput protein-protein interaction data
Measurement: association by data aggregation

Genes (410):
PDIA6, EWSR1, NAP1L1, RACK1, RBBP4, PABPC1, MYH14, DHX30, DNAJB11, PPP1R12A, CDKN1B, PPIA, DECR1, RPS3, HSPD1, JUP, H2AC25, H2AX, HNRNPM, RRP12, DDX54, DDX50, HSPA5, HNRNPH1, RPL24,
ANXA8L1, RPL10, HDAC1, DBN1, NOP56, SRSF2, CBX1, AP2M1, ESPL1, GNAI3, IRS4, MYL6B, HNRNPA1, CDK17, RPS15A, SPRR2B, CCNB2, NCCRP1, SRRM2, H2BC17, EPPK1, FOLR1, H2AC14, BCLAF1, SSBP1,
PARP1, TECR, PIP, STAU1, DSG2, RRP1B, HNRNPUL1, SPRR2A, H2BC12, H2AC12, RPN2, HSPA1L, CA2, EIF4G1, RPS8, RPL37A, HNRNPH3, LARP1, FLOT2, NUCB1, DNAH2, YTHDF2, RPL23A, BZW1, H2BC14,
RPS3A, ILF3, RPS20, SACK1H, RPS9, CAPZA2, SNRPD1, SNRNP40, PALM2AKAP2, CDKN1C, RUVBL1, PELP1, VPS13D, KIF24, EP400, RECQL4, DDX5, CPS1, SLC25A5, PIK3R1, CDC25C, DDX18, RBM39, GNL3, RBBP7,
DDX3Y, RPL5, MYO1B, NUMA1, DHX15, TJP1, CDK5, ANAPC2, RPL7, WDR36, RBM28, H2BC3, SDF4, SERPINB4, ANAPC4, MAD1L1, RPL17, EZR, H4C6, TYMP, H2BC7, GOLGA2, SUPT16H, TRIM29, DYNC1H1,
RPL7A, RPS2, CAPZB, NAT10, SPECC1, EIF4A1, DNAJC10, FLOT1, LYAR, ESR1, MIB2, RCN1, MYL6, PPP4R4, RPL27A, H2AC7, GTPBP4, RPS6, SRPK1, PSIP1, H2AJ, RPLP0, PLEC, GNB2, SVIL,
RPL18A, H2BC12L, BRI3BP, PKMYT1, RPL22, S100A7, TF, NOP58, WEE1, EIF4G3, TFRC, PRKCSH, ACTB, H1-6, SRPK2, SERPINB5, H2BC11, HNRNPF, RPS4X, SKP2, GNAS, LACTB, UBAP2L, RTN4RL2, CORO1C,
PDCD6IP, AIFM1, UBTF, NPM1, LARP4, RPL21, MYH9, RUVBL2, MYO1C, HNRNPDL, SPAG5, PRPF8, VPS28, FBXO28, TMOD3, RPL8, LGALS7B, THEM6, UPF1, YBX1, SRSF1, UNC45A, RPL13, AAR2, CHD4,
PDLIM7, UBB, RPS12, SACK1B, RPL13A, NUP153, ALDH18A1, AHNAK, SHOC2, HNRNPU, MTDH, CCNA2, GSN, DEK, H2BC9, TCOF1, RPL28, HNRNPK, CKS2, DDX21, ACTR2, ANXA4, GLYR1, HNRNPH2, RPL6,
ARSB, NEFH, EMD, IDE, PCBP1, HACD3, MYO6, SRSF5, HSPA8, RPL36A, ANXA8, NAP1L4, CEP55, TOP2A, H1-1, RPS13, SNRNP200, ATP9A, SFN, SEC61B, KNSTRN, PPP1CA, GNAI1, CCNO, RPL36AL,
RPL15, H2BC21, GNL2, LUC7L3, TUBB4B, RDX, PKM, NEXN, GNB1, RPL10A, S100A8, SCYL2, DKC1, NUCLEOLIN, BORCS5, EFTUD2, RCN2, DDX27, RPL19, CEP170, GNB4, PPL, NSUN2, PIK3R2, H2BC1,
DDX3X, HNRNPD, MIDEAS, FLNB, G3BP1, CDK1, EPB41L5, RPN1, RPL11, SYNCRIP, RPL18, DHX9, CSNK1A1L, IQGAP1, ACTN1, SPTAN1, HNRNPA3, RPSA, RPS24, TOP2B, VPS37C, PGAM5, HDAC2, MISP, SF3B1,
PRP4K, GNAI2, CDC23, HNRNPR, RPS26, CCNB1, INTS1, ACTC1, SRSF3, H2BC15, CALU, H2AC13, H2AC6, ATP5F1B, RBMX, TAF15, TRIP12, RBM14, HSPA1B, RPS16, DYNLL1, HSPA9, RPS23, PIK3CA, H2BC13,
EXOSC10, RPL12, RPL4, CSNK1A1, ARF4, SKP1, RPL29, HNRNPAB, YBX3, BORCS7, ZNF512B, MRPS9, POP1, H2AC19, ILF2, EDC4, RAB1A, AKAP8, MKI67, G3BP2, DDX17, H2BC5, PHGDH, U2SURP, RPL14,
STOM, RSL1D1, ATAD3A, ANXA2, H2AC4, POF1B, U2AF2, ALKBH7, SERPINH1, SPTBN2, RPL36, NOP2, RPS18, H2BC18, LUZP2, ANAPC7, PRKDC, BSG, SRSF6, SPRR2E, RPL3, UTP3, CKS1B, UBC, GAPDH,
SRRM1, LGALS3BP, HNRNPA0, ALPP, SPTBN1, GDI2, FUS, H2BC26, H2AC20, BLOC1S1, GNG12, SRSF7, ACTR3, THRAP3, TSG101, CHCHD3, WDR18, FLNA, PGK1, TFG, CAPRIN1, TBL2, KHDRBS1, ANAPC1, HNRNPA2B1,
CLTC, MAPKAPK2, CDC27, RPA2, MYBBP1A, TOP1, FMR1, RPS14, FTSJ3, IKBIP

Gene set: HNRNPA1L2
heterogeneous nuclear ribonucleoprotein A1-like 2.  (NCBI Entrez Gene Database, 144983)
Link: http://www.ncbi.nlm.nih.gov/gene/144983
